# pronephros development

Organism: Canis lupus familiaris
Source: Gene Ontology annotations
Aspect: biological process
Evidence codes: IBA biological aspect of ancestor; IEA electronic annotation; ISS sequence or structural similarity

The process whose specific outcome is the progression of the pronephros over time, from its formation to the mature structure. In mammals, the pronephros is the first of the three embryonic kidneys to be established and exists only transiently. In lower vertebrates such as fish and amphibia, the pronephros is the fully functional embryonic kidney and is indispensable for larval life.

Genes annotated directly (4):
- LHX1 (LIM homeobox 1): involved in, IEA
- OSR1 (odd-skipped related transcription factor 1): involved in, IBA; IEA
- OSR2 (odd-skipped related transciption factor 2): involved in, IBA
- PAX8 (paired box 8): involved in, ISS

Further genes annotated to more specific terms (1):
- SEC61A1 (SEC61 translocon subunit alpha 1)

Identifier: GO:0048793
Synonyms: pronephric kidney development
Parent terms: is a kidney development
Child terms with annotated genes: pronephric field specification (1); pronephric nephron development (1)
